Organism: Drosophila melanogaster
Source: Gene Ontology annotations
Aspect: biological process
Evidence codes: IBA biological aspect of ancestor; IC inferred by curator; IDA direct assay; IMP mutant phenotype

Genes annotated directly (6):
- Tbp (TATA binding protein): involved in, IDA PMID:23955442
- Ice1 (Interacts with the C terminus of ELL 1): involved in, IMP PMID:22195968; IMP PMID:23932780
- Pbp45 (PSEA-binding protein 45kD): involved in, IDA PMID:18547530; IC PMID:19556241; IC PMID:20212087; IDA PMID:9310383; 2 more
- Pbp95 (PSEA-binding protein 95kD): involved in, IC PMID:19556241; IC PMID:20212087; IDA PMID:9310383; IDA PMID:9488474; 1 more
- Pbp49 (PSEA-binding protein 49kD): involved in, IDA PMID:18547530; IC PMID:19556241; IC PMID:20212087; IDA PMID:9310383; 2 more
- Su(Tpl) (Suppressor of Triplolethal): involved in, IMP PMID:22195968; IMP PMID:23932780; IBA

GO term: snRNA transcription by RNA polymerase II
The synthesis of small nuclear RNA (snRNA) from a DNA template by RNA Polymerase II (Pol II), originating at a Pol II promoter.
Identifier: GO:0042795
Synonyms: snRNA transcription from Pol II promoter; snRNA transcription from RNA polymerase II promoter
Parent terms: is a transcription by RNA polymerase II; is a snRNA transcription
